Set: MP_ABNORMAL_R_WAVE
Species: Mus musculus
Database: MSigDB 2026.2.Mm, Mammalian Phenotype Ontology
Description: any anomaly in the R wave which represents ventricular depolarization and corresponds to electrical impulses rather than mechanical ventricular contractions; irregular or multiple R waves may indicate arrhythmia and the shape of the R waves may indicate ventricular problems
Exact source: MP:0011919

Members (6):
- Rbm20 (RNA binding motif protein 20)
- Ctsl (cathepsin L)
- Enkd1 (enkurin domain containing 1)
- Irx3 (Iroquois related homeobox 3)
- Dsp (desmoplakin)
- Pgap4 (post-GPI attachment to proteins GalNAc transferase 4)
